# B-1 B cell homeostasis

Organism: Gallus gallus
Source: Gene Ontology annotations
Aspect: biological process
Evidence codes: IEA electronic annotation

The process of regulating the proliferation and elimination of B cells of the B-1 subset such that the total number of B-1 B cells within a whole or part of an organism is stable over time in the absence of an outside stimulus. B-1 B cells are a distinct subset of B cells characterized as being CD5 positive, found predominantly in the peritoneum, pleural cavities, and spleen, and enriched for self-reactivity.

Genes annotated directly (1):
- TNFAIP3 (TNF alpha induced protein 3): involved in, IEA

Identifier: GO:0001922
Synonyms: B-1 B lymphocyte homeostasis; B-1 B-cell homeostasis; B-1 B-lymphocyte homeostasis
Parent terms: is a B cell homeostasis
